TG(16:1(9Z)/18:1(11Z)/20:3n6)
Homo sapiens, Harmonizome dataset HMDB Metabolites of Enzymes

Link: http://www.hmdb.ca/metabolites/HMDB48621
Set type: metabolite
Association: protein-metabolite associations by manual literature curation
Measurement: association by literature curation

Genes (34):
PNLIP, MGLL, LIPG, MOGAT2, APOA1, PNPLA4, LIPE, APOE, CPT1B, APOC3, PNPLA3, CPT2, CEL, DGAT2, DGAT1, LIPA, P4HB, CD36, MTTP, MOGAT3, LIPC, APOA4, APOA5, PNLIPRP2, LIPF,
PNLIPRP1, SLC27A1, CPT1A, MOGAT1, PLB1, APOB, LPL, CES1, CETP
